zygomatic process
Mus musculus, Alliance of Genome Resources curated wild-type expression

Identifier: EMAPA:19015
Parent terms: part of temporal bone
Aspect: anatomical structure

Genes expressed here (2):
- Frzb (frizzled-related protein): (TS25, RNA in situ) PMID:9178261
- Mpp1 (membrane protein, palmitoylated): (TS24, RNA in situ) PMID:17584769
